GO term: negative regulation of Arp2/3 complex-mediated actin nucleation
Species: Sus scrofa
Database: Gene Ontology annotations
Description: Any process that stops, prevents, or reduces the frequency, rate or extent of actin nucleation mediated by the Arp2/3 complex and interacting proteins.
Identifier: GO:0034316
Parent terms: is a regulation of Arp2/3 complex-mediated actin nucleation; is a negative regulation of actin nucleation
Regulates: negatively regulates Arp2/3 complex-mediated actin nucleation
Aspect: biological process
Evidence codes: IBA biological aspect of ancestor; IEA electronic annotation

Genes annotated directly (4):
- CTNNA2 (catenin alpha 2): involved in, IEA
- DNAI3 (dynein axonemal intermediate chain 3): involved in, IEA
- GMFB (glia maturation factor beta): involved in, IBA
- HIP1R (huntingtin interacting protein 1 related): involved in, IEA
